GO term: intraciliary transport particle A binding
Species: Canis lupus familiaris
Database: Gene Ontology annotations
Description: Binding to an intraciliary transport particle A (IFT A) complex.
Identifier: GO:0120160
Synonyms: intraciliary transport complex A binding; intraflagellar transport complex A binding; intraflagellar transport particle A binding
Parent terms: is a protein-containing complex binding
Aspect: molecular function
Evidence codes: IBA biological aspect of ancestor; IEA electronic annotation

Genes annotated directly (1):
- IFTAP (intraflagellar transport associated protein): enables, IBA; IEA
